# regulation of nucleocytoplasmic transport

Organism: Mus musculus
Source: Gene Ontology annotations
Aspect: biological process
Evidence codes: IDA direct assay; IEA electronic annotation; IGI genetic interaction; IMP mutant phenotype; ISO sequence orthology

Any process that modulates the frequency, rate or extent of the directed movement of substances between the nucleus and the cytoplasm.

Genes annotated directly (8):
- Rbm4 (RNA binding motif protein 4): involved in, IDA PMID:19801630; IEA; ISO
- Nup214 (nucleoporin 214): involved in, IEA; ISO
- Cdkn2a (cyclin dependent kinase inhibitor 2A): acts upstream of or within, IGI with Npm1 PMID:15485902
- Ier3 (immediate early response 3): acts upstream of or within, IMP (regulates nucleocytoplasmic transport) PMID:20467439
- Tmem53 (transmembrane protein 53): involved in, IMP PMID:33824347; IEA; ISO
- Ppp1r12a (protein phosphatase 1, regulatory subunit 12A): acts upstream of or within, IMP PMID:17369396
- Ppp1cc (protein phosphatase 1 catalytic subunit gamma): acts upstream of or within, IMP PMID:17369396
- Inpp4b (inositol polyphosphate-4-phosphatase, type II): acts upstream of or within, IMP PMID:21982707

Further genes annotated to more specific terms (142):
Rab23, Nrde2, Mapk14, Iws1, Tgs1, Park7, Mapk1, Shh, Ran, Ect2, Rasl2-9, Il6, Fermt1, Pkig, Mdfic, Nutf2, Ptpn11, Alkbh5, Emd, Hhex, Setd2, Hnf4a, Prkcd, Gper1, Camk4,
Xpo1, Epm2a, Jak2, Flna, Txn1, Gas6, Smo, Nup153, Ifng, Ep300, Mdm2, Nolc1, Akap1, Tardbp, Tpr, Lep, Nup54, Apod, Khdrbs1, Ptgs2, Hsp90ab1, Csprs, Xpo4, Rapgef3, Ei24,
Cpsf6, Zc3h12a, Cwh43, Tgfb1, Fam76b, Sumo1, Agtr2, Dmap1, Chp2, Sfn, Nedd4, Bard1, Cd36, Rangap1, Ptpn5, Nup62, Thoc2, Peg12, Gbp4, Wipf1, Bmp4, Fam170a, Nf1, Rbm22, Prkaca,
Cdh1, Tnfrsf1a, Ncbp2, Nup58, Tek, Cdk5, 1700009N14Rik, Anp32b, Nfkbia, Akt1, Wnk1, Thoc5, Mllt6, Efcab7, Hdac3, Riok2, Pkia, Mavs, Akap5, Prkcq, Pik3r1, Bag3, Frat2, Hyal2, Ppm1a,
Cdk1, Ywhae, Ptpn22, Ifi27, Camk1, Zic1, Ubr5, Ranbp2, Uaca, Hsp90aa1, Xbp1, Frat1, Ctdspl2, Zpr1, Uhmk1, Ufm1, Cabp1, Brca1, Ddx39a, Hm629797, Chchd4, Prkd1, Nsun2, Trim28, Rbm10,
Prpf4b, Ptpn14, Ipo5, Sp100, Angpt1, Hcls1, Chp1, Ywhab, Sirt6, Psen1, Gli3, Sirt7, Jup, Akap8l, Dhx9, Pik3r2, Gsk3b

Identifier: GO:0046822
Parent terms: is a regulation of intracellular transport
Regulates: regulates nucleocytoplasmic transport
Child terms with annotated genes: regulation of protein import into nucleus (88); negative regulation of nucleocytoplasmic transport (36); positive regulation of nucleocytoplasmic transport (82); regulation of protein export from nucleus (42); regulation of RNA export from nucleus (18); regulation of ribosomal subunit export from nucleus (2)
